ribosome
Mus musculus, Gene Ontology annotations

An intracellular organelle, about 200 A in diameter, consisting of RNA and protein. It is the site of protein biosynthesis resulting from translation of messenger RNA (mRNA). It consists of two subunits, one large and one small, each containing only protein and RNA. Both the ribosome and its subunits are characterized by their sedimentation coefficients, expressed in Svedberg units (symbol: S). Hence, the prokaryotic ribosome (70S) comprises a large (50S) subunit and a small (30S) subunit, while the eukaryotic ribosome (80S) comprises a large (60S) subunit and a small (40S) subunit. Two sites on the ribosomal large subunit are involved in translation, namely the aminoacyl site (A site) and peptidyl site (P site). Ribosomes from prokaryotes, eukaryotes, mitochondria, and chloroplasts have characteristically distinct ribosomal proteins.

Identifier: GO:0005840
Parent terms: is a intracellular membraneless organelle
Child terms with annotated genes: organellar ribosome (86); cytosolic ribosome (119); ribosomal subunit (181)
Aspect: cellular component
Evidence codes: EXP inferred from experiment; IBA biological aspect of ancestor; IDA direct assay; IEA electronic annotation; IMP mutant phenotype; ISO sequence orthology; ISS sequence or structural similarity; NAS non-traceable author statement

Genes annotated directly (84):
- Cpeb2 (cytoplasmic polyadenylation element binding protein 2): located in, IDA PMID:22157746
- Dazl (deleted in azoospermia-like): located in, IDA PMID:11604102
- Dmd (dystrophin, muscular dystrophy): located in, ISO; IEA
- Eef1a1 (eukaryotic translation elongation factor 1 alpha 1): is active in, IEA; ISO
- Eef2 (eukaryotic translation elongation factor 2): located in, IDA PMID:22157746; ISO; IEA
- Fxr1 (FMR1 autosomal homolog 1): located in, IDA PMID:22022532; IDA (part of cell of skeletal muscle) PMID:11178106; IEA
- Fxr2 (FMR1 autosomal homolog 2): located in, IDA PMID:22022532; IEA
- Hspa14 (HSPA14, heat shock protein family A (Hsp70) member 14): colocalizes with, ISS; IBA; IEA; ISO
- Mrpl13 (mitochondrial ribosomal protein L13): is active in, IBA | located in, IEA
- Mrpl4 (mitochondrial ribosomal protein L4): is active in, IBA | located in, IEA
- Mrps12 (mitochondrial ribosomal protein S12): is active in, IBA | located in, IEA
- Mrps7 (mitchondrial ribosomal protein S7): is active in, IBA
- Mt3 (metallothionein 3): located in, ISO; IEA
- Nr0b1 (nuclear receptor subfamily 0, group B, member 1): located in, IDA PMID:10848616; IEA; ISO
- Nufip2 (nuclear FMR1 interacting protein 2): located in, ISS; IEA; ISO
- Pnpt1 (polyribonucleotide nucleotidyltransferase 1): located in, ISO; IEA
- Psma6 (proteasome subunit alpha 6): located in, ISS; IEA; ISO
- Rpl10 (ribosomal protein L10): is active in, NAS (part of presynapse) PMID:16452087; NAS (part of postsynapse) PMID:16452087 | located in, IEA
- Rpl10a (ribosomal protein L10A): is active in, NAS (part of presynapse) PMID:16452087; NAS (part of postsynapse) PMID:16452087
- Rpl10l (ribosomal protein L10-like): located in, IEA; ISO | part of, ISS
- Rpl12 (ribosomal protein L12): is active in, NAS (part of presynapse) PMID:25211037; NAS (part of postsynapse) PMID:25211037 | located in, IEA
- Rpl13 (ribosomal protein L13): is active in, NAS (part of presynapse) PMID:25211037; NAS (part of postsynapse) PMID:25211037 | located in, IEA
- Rpl13a (ribosomal protein L13A): is active in, NAS (part of presynapse) PMID:25211037; NAS (part of postsynapse) PMID:25211037; IBA | located in, IEA; ISO
- Rpl14 (ribosomal protein L14): is active in, NAS (part of presynapse) PMID:25211037; NAS (part of postsynapse) PMID:25211037 | located in, IEA
- Rpl15 (ribosomal protein L15): is active in, NAS (part of presynapse) PMID:25211037; NAS (part of postsynapse) PMID:25211037 | located in, IEA
- Rpl17 (ribosomal protein L17): is active in, NAS (part of presynapse) PMID:25211037; NAS (part of postsynapse) PMID:25211037 | located in, IEA
- Rpl21 (ribosomal protein L21): is active in, NAS (part of postsynapse) PMID:25211037 | located in, IEA; ISO
- Rpl22 (ribosomal protein L22): is active in, NAS (part of postsynapse) PMID:25211037; IDA (part of presynapse) PMID:27321671; IDA (part of presynapse; part of glutamatergic synapse; part of retina) PMID:27321671; IMP (part of presynapse) PMID:27321671; 1 more | located in, IEA; ISO; ISS PMID:8135813
- Rpl23 (ribosomal protein L23): is active in, NAS (part of presynapse) PMID:25211037; NAS (part of postsynapse) PMID:25211037 | located in, IEA; ISO
- Rpl23a (ribosomal protein L23A): is active in, NAS (part of presynapse) PMID:25211037; NAS (part of postsynapse) PMID:25211037 | located in, IEA
- Rpl24 (ribosomal protein L24): is active in, NAS (part of presynapse) PMID:16452087; NAS (part of postsynapse) PMID:16452087
- Rpl26 (ribosomal protein L26): is active in, NAS (part of presynapse) PMID:25211037; NAS (part of postsynapse) PMID:25211037 | located in, IEA
- Rpl27 (ribosomal protein L27): is active in, NAS (part of presynapse) PMID:25211037; NAS (part of postsynapse) PMID:25211037 | located in, IEA; ISO
- Rpl27a (ribosomal protein L27A): is active in, NAS (part of presynapse) PMID:25211037; NAS (part of postsynapse) PMID:25211037 | located in, IEA
- Rpl28 (ribosomal protein L28): is active in, NAS (part of presynapse) PMID:25211037; NAS (part of postsynapse) PMID:25211037 | located in, IEA
- Rpl29 (ribosomal protein L29): is active in, NAS (part of presynapse) PMID:16452087; NAS (part of postsynapse) PMID:16452087 | located in, IDA PMID:17195189; IEA; ISO
- Rpl30 (ribosomal protein L30): is active in, NAS (part of postsynapse) PMID:25211037 | located in, ISO
- Rpl31 (ribosomal protein L31): is active in, NAS (part of postsynapse) PMID:16452087 | located in, IEA
- Rpl32 (ribosomal protein L32): is active in, NAS (part of presynapse) PMID:25211037; NAS (part of postsynapse) PMID:25211037 | located in, IEA
- Rpl34 (ribosomal protein L34): is active in, NAS (part of presynapse) PMID:25211037; NAS (part of postsynapse) PMID:25211037 | located in, IEA
- Rpl35 (ribosomal protein L35): is active in, NAS (part of presynapse) PMID:25211037; NAS (part of postsynapse) PMID:25211037 | located in, IEA
- Rpl35a (ribosomal protein L35A): is active in, NAS (part of presynapse) PMID:25211037; NAS (part of postsynapse) PMID:25211037 | located in, IEA
- Rpl36 (ribosomal protein L36): is active in, NAS (part of presynapse) PMID:16452087; NAS (part of postsynapse) PMID:16452087 | located in, IEA
- Rpl36a (ribosomal protein L36A): is active in, NAS (part of presynapse) PMID:25211037; NAS (part of postsynapse) PMID:25211037 | located in, IEA
- Rpl37 (ribosomal protein L37): is active in, NAS (part of presynapse) PMID:16452087; NAS (part of postsynapse) PMID:16452087 | located in, IEA
- Rpl37a (ribosomal protein L37a): is active in, NAS (part of presynapse) PMID:25211037; NAS (part of postsynapse) PMID:25211037 | located in, IEA
- Rpl38 (ribosomal protein L38): is active in, NAS (part of presynapse) PMID:16452087; NAS (part of postsynapse) PMID:16452087 | located in, IEA
- Rpl4 (ribosomal protein L4): is active in, NAS (part of presynapse) PMID:16452087; NAS (part of postsynapse) PMID:16452087 | located in, IEA
- Rpl5 (ribosomal protein L5): is active in, NAS (part of presynapse) PMID:16635246; NAS (part of postsynapse) PMID:16635246 | located in, IEA
- Rpl6 (ribosomal protein L6): is active in, NAS (part of presynapse) PMID:16635246; NAS (part of postsynapse) PMID:16635246 | located in, IEA
- Rpl7 (ribosomal protein L7): is active in, NAS (part of presynapse) PMID:16452087; NAS (part of postsynapse) PMID:16452087 | located in, IDA PMID:22022532; ISO
- Rpl7a (ribosomal protein L7A): is active in, NAS (part of presynapse) PMID:16452087; NAS (part of postsynapse) PMID:16452087 | located in, IDA PMID:10848616; ISO; IEA
- Rpl8 (ribosomal protein L8): is active in, NAS (part of presynapse) PMID:16452087; NAS (part of postsynapse) PMID:16452087 | located in, IEA
- Rpl9 (ribosomal protein L9): is active in, NAS (part of presynapse) PMID:16452087; NAS (part of postsynapse) PMID:16452087 | located in, IEA
- Rplp1 (ribosomal protein lateral stalk subunit P1): is active in, NAS (part of postsynapse) PMID:25211037 | located in, IEA
- Rplp2 (ribosomal protein lateral stalk subunit P2): is active in, NAS (part of presynapse) PMID:16452087; NAS (part of postsynapse) PMID:16452087 | located in, IEA
- Rps10 (ribosomal protein S10): is active in, NAS (part of presynapse) PMID:25211037; NAS (part of postsynapse) PMID:25211037
- Rps11 (ribosomal protein S11): is active in, NAS (part of presynapse) PMID:25211037; NAS (part of postsynapse) PMID:25211037 | located in, IEA
- Rps12 (ribosomal protein S12): is active in, NAS (part of presynapse) PMID:25211037; NAS (part of postsynapse) PMID:25211037 | located in, IEA
- Rps14 (ribosomal protein S14): is active in, NAS (part of presynapse) PMID:25211037; NAS (part of postsynapse) PMID:25211037 | located in, IEA
- Rps15a (ribosomal protein S15A): is active in, NAS (part of presynapse) PMID:25211037; NAS (part of postsynapse) PMID:25211037 | located in, IEA
- Rps16 (ribosomal protein S16): is active in, NAS (part of presynapse) PMID:25211037; NAS (part of postsynapse) PMID:25211037 | located in, IEA
- Rps17 (ribosomal protein S17): is active in, NAS (part of postsynapse) PMID:16452087 | located in, IEA
- Rps18 (ribosomal protein S18): is active in, NAS (part of postsynapse) PMID:16452087 | located in, IEA
- Rps19 (ribosomal protein S19): is active in, NAS (part of postsynapse) PMID:16452087 | located in, IEA; ISO
- Rps2 (ribosomal protein S2): is active in, NAS (part of postsynapse) PMID:16452087 | located in, IEA
- Rps20 (ribosomal protein S20): is active in, NAS (part of postsynapse) PMID:16452087 | located in, IEA
- Rps21 (ribosomal protein S21): is active in, NAS (part of postsynapse) PMID:16452087 | located in, IEA
- Rps23 (ribosomal protein S23): is active in, NAS (part of postsynapse) PMID:16452087; IBA | located in, IEA
- Rps24 (ribosomal protein S24): is active in, NAS (part of presynapse) PMID:25211037; NAS (part of postsynapse) PMID:25211037 | located in, IEA
- Rps26 (ribosomal protein S26): is active in, NAS (part of presynapse) PMID:25211037; NAS (part of postsynapse) PMID:25211037 | located in, IEA; ISO | part of, ISS
- Rps27 (ribosomal protein S27): is active in, EXP (part of presynapse) PMID:23071613; EXP (part of presynapse; part of cerebral cortex) PMID:23071613; EXP (part of postsynapse) PMID:23071613; EXP (part of postsynapse; part of cerebral cortex) PMID:23071613; 8 more | located in, IEA
- Rps27a (ribosomal protein S27A): is active in, NAS (part of presynapse) PMID:25211037; NAS (part of postsynapse) PMID:25211037 | located in, IEA
- Rps28 (ribosomal protein S28): is active in, NAS (part of presynapse) PMID:25211037; NAS (part of postsynapse) PMID:25211037 | located in, IEA; ISO | part of, ISS; IEA
- Rps29 (ribosomal protein S29): located in, IEA; ISO | part of, ISS
- Rps3 (ribosomal protein S3): is active in, NAS (part of postsynapse) PMID:16635246 | located in, IEA; ISO
- Rps3a1 (ribosomal protein S3A1): is active in, NAS (part of postsynapse) PMID:16635246 | located in, IEA
- Rps4x (ribosomal protein S4, X-linked): located in, IEA; ISS; ISO | part of, IEA
- Rps5 (ribosomal protein S5): is active in, NAS (part of presynapse) PMID:25211037; NAS (part of postsynapse) PMID:25211037; IBA
- Rps6 (ribosomal protein S6): is active in, ISO | located in, IDA PMID:14681305; IEA
- Rps7 (ribosomal protein S7): is active in, NAS (part of postsynapse) PMID:16452087 | located in, IEA
- Rps9 (ribosomal protein S9): is active in, NAS (part of postsynapse) PMID:16452087
- Rpsa (ribosomal protein SA): is active in, NAS (part of postsynapse) PMID:16452087 | located in, IEA
- Uba52 (ubiquitin A-52 residue ribosomal protein fusion product 1): is active in, NAS (part of presynapse) PMID:16452087; NAS (part of postsynapse) PMID:16452087 | located in, IEA

Genes annotated directly: located in, IEA (169):
n-R5s93, Gm6525, n-R5s52, mt-Rnr1, n-R5s9, Mrps11, Mrpl27, Mrpl20, n-R5s41, Rps27l, Mrps18a, n-R5s95, Gm6133, n-R5s18, n-R5s180, n-R5s54, n-R5s42, n-R5s86, n-R5s174, n-R5s88, n-R5s165, Rplp1rt, n-R5s69, Mrpl49, n-R5s62,
n-R5s25, n-R5s178, Rpl11, Mrpl3, n-R5s46, n-R5s40, Mrpl18, n-R5s28, n-R5s76, n-R5s33, n-R5s36, Mrpl36, Mrpl11, n-R5s115, n-R5s166, Mrpl35, Mrps30, Mrpl37, n-R5s219, Rpl39, n-R5s12, Mrps17, n-R5s198, Mrpl23, n-R5s51,
n-R5s182, mt-Rnr2, n-R5s167, n-R5s215, n-R5s56, n-R5s195, Mrpl34, n-R5s10, n-R5s2, Mrpl33, n-R5s179, n-R5s97, n-R5s200, Mrps15, Mrpl22, n-R5s220, Rps8, n-R5s193, n-R5s151, n-R5s210, n-R5s8, Rpl19, n-R5s30, n-R5s150, n-R5s94,
n-R5s50, n-R5s173, n-R5s204, n-R5s27, n-R5s209, Mrpl9, Fau, n-R5s172, n-R5s136, n-R5s155, n-R5s205, n-R5s102, n-R5s19, n-R5s77, n-R5s162, Rpl3l, n-R5s1, n-R5s79, n-R5s214, n-R5s37, n-R5s127, Mrps2, Rpl32-ps1, Mrps23, Rps13,
Mrps18b, n-R5s85, Mrps16, n-R5s183, n-R5s58, Mrpl24, n-R5s16, Mrpl17, n-R5s196, n-R5s217, n-R5s194, n-R5s160, Mrpl48, Mrps5, n-R5s185, n-R5s67, Rpl41, n-R5s15, Rpl39l, Mrps14, n-R5s152, n-R5s7, n-R5s153, n-R5s74, Mrps9,
n-R5s159, n-R5s168, n-R5s109, n-R5s92, n-R5s96, n-R5s218, n-R5s202, Mrpl12, n-R5s29, n-R5s3, Mrpl19, n-R5s26, n-R5s170, Rps15, Mrps18c, Rpl22l1, n-R5s5, n-R5s65, Mrps10, n-R5s64, n-R5s176, Mrpl21, n-R5s89, n-R5s156, n-R5s213,
n-R5s207, Mrpl14, n-R5s31, n-R5s71, n-R5s47, n-R5s60, n-R5s48, n-R5s211, n-R5s161, Rpl18, n-R5-8s1, n-R5s13, n-R5s82, Mrpl2, n-R5s197, Mrps6, Mrps21, n-R5s169, Mrpl16

Genes annotated directly: located in, ISO (12):
Eif4g1, Oas1f, Oas1h, Oas1a, Abcf1, Elavl4, Oas1c, Snca, Canx, Oas1e, Oas1d, Fubp3

Genes annotated directly: located in, IEA; ISO (6):
Calr, Nck1, Rpl18a, Rps25, Rpl3, Rpl27rt

Shown not to apply (1):
- Jrk (JRK helix-turn-helix protein): located in, IDA PMID:11756500

Further genes annotated to more specific terms (74):
- Abce1 (ATP-binding cassette, sub-family E member 1)
- Apod (apolipoprotein D)
- Ascc2 (activating signal cointegrator 1 complex subunit 2)
- Ascc3 (activating signal cointegrator 1 complex subunit 3)
- Aurkaip1 (aurora kinase A interacting protein 1)
- Chchd1 (coiled-coil-helix-coiled-coil-helix domain containing 1)
- Dap3 (death associated protein 3)
- Ddx3x (DEAD box helicase 3, X-linked)
- Dhx29 (DExH-box helicase 29)
- Eif2ak4 (eukaryotic translation initiation factor 2 alpha kinase 4)
- Etf1 (eukaryotic translation termination factor 1)
- Gadd45gip1 (growth arrest and DNA-damage-inducible, gamma interacting protein 1)
- Gcn1 (GCN1 activator of EIF2AK4)
- Gspt1 (G1 to S phase transition 1)
- Hbs1l (Hbs1-like (S. cerevisiae))
- Isg15 (ISG15 ubiquitin-like modifier)
- Larp4 (La ribonucleoprotein 4)
- Ltn1 (listerin E3 ubiquitin protein ligase 1)
- Mrpl1 (mitochondrial ribosomal protein L1)
- Mrpl10 (mitochondrial ribosomal protein L10)
- Mrpl15 (mitochondrial ribosomal protein L15)
- Mrpl28 (mitochondrial ribosomal protein L28)
- Mrpl30 (mitochondrial ribosomal protein L30)
- Mrpl32 (mitochondrial ribosomal protein L32)
- Mrpl38 (mitochondrial ribosomal protein L38)
- Mrpl39 (mitochondrial ribosomal protein L39)
- Mrpl40 (mitochondrial ribosomal protein L40)
- Mrpl41 (mitochondrial ribosomal protein L41)
- Mrpl42 (mitochondrial ribosomal protein L42)
- Mrpl43 (mitochondrial ribosomal protein L43)
- Mrpl44 (mitochondrial ribosomal protein L44)
- Mrpl45 (mitochondrial ribosomal protein L45)
- Mrpl46 (mitochondrial ribosomal protein L46)
- Mrpl47 (mitochondrial ribosomal protein L47)
- Mrpl50 (mitochondrial ribosomal protein L50)
- Mrpl51 (mitochondrial ribosomal protein L51)
- Mrpl52 (mitochondrial ribosomal protein L52)
- Mrpl53 (mitochondrial ribosomal protein L53)
- Mrpl54 (mitochondrial ribosomal protein L54)
- Mrpl55 (mitochondrial ribosomal protein L55)
- Mrpl57 (mitochondrial ribosomal protein L57)
- Mrpl58 (mitochondrial ribosomal protein L58)
- Mrps22 (mitochondrial ribosomal protein S22)
- Mrps24 (mitochondrial ribosomal protein S24)
- Mrps25 (mitochondrial ribosomal protein S25)
- Mrps26 (mitochondrial ribosomal protein S26)
- Mrps27 (mitochondrial ribosomal protein S27)
- Mrps28 (mitochondrial ribosomal protein S28)
- Mrps31 (mitochondrial ribosomal protein S31)
- Mrps33 (mitochondrial ribosomal protein S33)
- Mrps34 (mitochondrial ribosomal protein S34)
- Mrps35 (mitochondrial ribosomal protein S35)
- Mtg1 (mitochondrial ribosome-associated GTPase 1)
- Mtg2 (mitochondrial ribosome associated GTPase 2)
- Nemf (nuclear export mediator factor)
- Npm1 (nucleophosmin 1)
- Pelo (pelota mRNA surveillance and ribosome rescue factor)
- Ppargc1a (peroxisome proliferative activated receptor, gamma, coactivator 1 alpha)
- Ptcd3 (pentatricopeptide repeat domain 3)
- Rack1 (receptor for activated C kinase 1)
- Rbm3 (RNA binding motif (RNP1, RRM) protein 3)
- Repin1 (replication initiator 1)
- Riok3 (RIO kinase 3)
- Rnf10 (ring finger protein 10)
- Rnf14 (ring finger protein 14)
- Rnf25 (ring finger protein 25)
- Rpl7l1 (ribosomal protein L7-like 1)
- Rplp0 (ribosomal protein lateral stalk subunit P0)
- Tifab (TRAF-interacting protein with forkhead-associated domain, family member B)
- Ubb (ubiquitin B)
- Ubc (ubiquitin C)
- Usp10 (ubiquitin specific peptidase 10)
- Zcchc17 (zinc finger, CCHC domain containing 17)
- Zfp598 (zinc finger protein 598)
